# overlapping parietal bones

Organism: Mus musculus
Source: Mouse Genome Informatics, Mammalian Phenotype annotations of single-gene genotypes

parietal bones of the skull partly coincide instead of articulating

Genes whose perturbation gives this phenotype (1):
- Msx1 (msh homeobox 1): Msx1<tm1Rilm>/Msx1<tm1Rilm> PMID:7914451

Identifier: MP:0000082
Parent terms: is a abnormal parietal bone morphology
